# ZNF324 (zinc finger protein 324)

Organism: Homo sapiens
Source: ChEA3 tissue library, breast
Content: genes co-expressed with the factor in samples of this tissue

Co-expressed genes (300):
ZNF324B ZNF497 ESS2 ZNF837 ZNF579 ZNF646 ZNF446 NRDE2 TRIM28 CAPN10 PRSS53 SPOUT1 USP42 TAF3 PEX10 ZBTB7A ZBTB48 C1orf35 ZNF653 BRICD5 SURF6 FZR1 NBPF20 PNKP P2RY11
FUZ ZNF544 MZF1 SNAPC4 CYTH2 TTF1 MPHOSPH8 ZC3H13 PELP1 KNOP1 BRAT1 CEP164 CFAP410 RTF1 MIER2 LENEP TIGD5 ZNF276 MAMDC4 ZFPM1 URAHP WFIKKN1 RNF31 RTL10 SFSWAP
ZNF205 DOC2A MPI FIZ1 VARS2 PLEKHG3 STAG3L2 LRWD1 CHRNG MIB2 RTEL1-TNFRSF6B SPRN TBL3 RPUSD1 SACK1E RP11-449H3.3 CATSPERH SCAPER NLE1 RP11-514P8.6 SPPL2B TUBB8P3 ZNF282 PHRF1 ZNF786
WIPI2 FAAP100 CIAO1 AP3D1 BOD1L1 NMT1 SEMA6C DYNC2I1 PUS1 ATG4B REXO1 ZNF784 RP11-324H7.1 EPN1 PHYKPL SCNN1D DGKQ CICP14 THTPA MAPK8IP3 ATP6V1E2 GPATCH4 MBD3 CWF19L2 MST1
RP11-727F15.14 ACAP3 TEKTIP1 NSRP1P1 LRRC56 TESK1 TUBGCP6 ZFYVE28 MST1P2 MXD3 SMG6 NPRL3 UBE2V1P1 CENPBD2P DHX34 SLC26A1 ZNF134 GPSM1 DRG2 CEP170B CBARP CWC22 PRR12 ZNF503 MYL5
MMP24 JMJD4 SUGP1 UBALD1 FAM193B ZNF777 TRMT2A WDR24 RABL6 POLRMT TELO2 NEURL4 AKAP8 EME1 DNM2 TYSND1 DLEC1 SIX5 NDUFA9P1 AHDC1 BAZ2B RNF216 ASLP1 FICD THAP3
TIMM29 RP4-583P15.15 TNRC18 IDUA CLDN15 RBM25 GDF11 C20orf204 DMWD AGRN MED16 ANKRD26 TRMT61A CNKSR1 CDAN1 GALT ZNF473 CHAF1A CRAMP1 RPS20P33 PLCD3 RP5-1041C10.3 B3GNT4 ZNF48 ATAD3B
ELL RPEP3 TMEM86B STH DGAT1 PPP1R12C CLCN7 MMP25 LRRFIP1P1 BRF1 KRABD3 KLF3P1 CCDC17 ANKRD11 ZNF629 ZNF746 RPUSD2 CSPP1 PA2G4P4 HMGB1P3 ADH7 BDP1 CTD-2192J16.22 GS1-124K5.10 RSL24D1P1
INTS1 RAB11FIP3 RASA4B CIC CLUH ATP13A1 NCKAP5L ALG12 SYMPK PHKG1 MORN1 RPS15AP10 ZRSR2P1 MAPKBP1 NUP62 MED25 GPC1 MXD4 BCRP9 AKAP9 ZNF865 RAD9A TMEM161A UPF3AP3 LRRC8E
RP11-1212A22.1 TSC2 DNASE1L2 MTAPP1 INO80 ARFGAP1 TCF25 ATRIP AGAP3 VPS51 MESD RP11-631M6.2 FAM133B RP11-162G10.1 ASB16 ZNF335 SPDYE10 MRGBP FBXL19 PPAN-P2RY11 GJB6 RMND5B ARMC5 GEMIN7 ARVCF
GGA1 PCYT2 GOLGB1 BMS1P4 RIOK1 FRG1BP DRC3 RHOT2 MADCAM1 PTCD1 ZNF142 PPP1R37 KDM5A GFER PDCD7 APC2 CAPN15 KRT8P39 LCAT PICK1 RNF113A SLC75A1 RP11-616K22.1 CNNM3 XRCC1
SART1 PPP6R1 RP11-345J4.5 TNK2 PNPLA7 LDB1 PIGQ SCAF1 ADGRL1 SLC38A7 AMDHD2 TTC3P1 CTC-412M14.6 MAK POLR1G CTD-2583A14.11 UQCC3 RP11-484D2.3 STK11 GTPBP6 ZNF236 ANKRD20A1 PLEKHN1 PLXNB1 RP5-867C24.1
